# intellectual developmental disorder with dysmorphic facies and behavioral abnormalities

Organism: Mus musculus
Source: Alliance of Genome Resources disease annotations
Evidence codes: IEA electronic annotation

An autosomal dominant intellectual developmental disorder that has material basis in heterozygous mutation in FBXO11 gene on chromosome 2p16.

Associated genes (1):
- Fbxo11 (F-box protein 11): implicated via orthology, IEA based on FBXO11 (Hsa)

Identifier: DOID:0061129
Synonyms: FBXO11-related NDD; FBXO11-related neurodevelopmental disorder; IDDFBA
Parent terms: is a autosomal dominant intellectual developmental disorder; is a syndrome; is a Facies
